# PMC153613__F4

Organism: Homo sapiens
Source: Harmonizome dataset PFOCR Pathway Figure Associations 2024
Set type: pathway
Association: protein-pathway associations extracted from figures in published literature
Measurement: association by literature curation

Highlights of key changes in cell cycle, differentiation, and metabolism-related transcripts (Pathway Figure Optical Character Recognition, )

Genes (7):
DUSP3, RPS6KA3, BCL6, CCND2, NFATC3, MAPK9, CDK4

Study: PMC153613
Link: https://pfocr.wikipathways.org/figures/PMC153613__F4.html
